positive regulation of synapse maturation
Canis lupus familiaris, Gene Ontology annotations

Any process that increases the extent of synapse maturation, the process that organizes a synapse so that it attains its fully functional state.

Identifier: GO:0090129
Parent terms: is a positive regulation of developmental process; is a positive regulation of cellular component organization; is a regulation of synapse maturation
Regulates: positively regulates synapse maturation
Aspect: biological process
Evidence codes: IEA electronic annotation

Genes annotated directly: involved in, IEA (5):
ANAPC2, CDC20, DAB2IP, NEURL1, NEUROD2
